# Etv6 (ets variant 6) (part 3 of 4)

Organism: Mus musculus
Source: TFLink, small- and large-scale evidence

Targets, continued:
Mphosph6, Mphosph8, Mphosph9, Mpi, Mpl, Mplkip, Mpnd, Mpo, Mpp1, Mpp2, Mpp3, Mpp4, Mpp7, Mpped1, Mprip, Mpst, Mpv17, Mpv17l, Mpv17l2, Mpz, Mpzl1, Mpzl2, Mpzl3, Mrap2, Mrc2,
Mre11a, Mrfap1, Mrgbp, Mri1, Mrm1, Mrm2, Mrm3, Mrnip, Mroh1, Mroh2a, Mroh5, Mroh7, Mroh8, Mrpl1, Mrpl10, Mrpl12, Mrpl13, Mrpl14, Mrpl15, Mrpl16, Mrpl17, Mrpl18, Mrpl19, Mrpl2, Mrpl20,
Mrpl21, Mrpl22, Mrpl24, Mrpl27, Mrpl28, Mrpl3, Mrpl30, Mrpl32, Mrpl33, Mrpl34, Mrpl35, Mrpl36, Mrpl37, Mrpl39, Mrpl40, Mrpl41, Mrpl42, Mrpl43, Mrpl44, Mrpl45, Mrpl46, Mrpl47, Mrpl48, Mrpl49, Mrpl50,
Mrpl51, Mrpl52, Mrpl53, Mrpl54, Mrpl55, Mrpl57, Mrpl58, Mrpl9, Mrps10, Mrps11, Mrps12, Mrps14, Mrps15, Mrps16, Mrps17, Mrps18a, Mrps18b, Mrps18c, Mrps2, Mrps21, Mrps22, Mrps23, Mrps24, Mrps25, Mrps26,
Mrps27, Mrps28, Mrps30, Mrps31, Mrps33, Mrps34, Mrps35, Mrps5, Mrps6, Mrps7, Mrps9, Mrrf, Mrs2, Mrtfa, Mrtfb, Mrto4, Msantd1, Msantd2, Msc, Msh2, Msh3, Msh4, Msh5, Msh6, Msi1,
Msi2, Msl1, Msl2, Msl3, Msmo1, Msn, Msrb1, Msrb2, Msrb3, Mst1r, Msto1, Mt1, Mt3, Mta1, Mta2, Mta3, Mtap, Mtarc2, Mtbp, Mtch1, Mtch2, Mtcl1, Mtcl2, Mtco1, Mtcp1,
Mtdh, Mterf2, Mterf3, Mterf4, Mtf1, Mtf2, Mtfmt, Mtfp1, Mtfr1, Mtfr1l, Mtfr2, Mtg1, Mtg2, Mthfd1, Mthfd1l, Mthfd2l, Mthfr, Mthfsd, Mtif2, Mtif3, Mtln, Mtm1, Mtmr1, Mtmr10, Mtmr12,
Mtmr14, Mtmr2, Mtmr3, Mtmr4, Mtmr6, Mtmr7, Mtmr9, Mtnap1, Mtnd2, Mtnd5, Mtnd6, Mtnr1a, Mtnr1b, Mto1, Mtor, Mtpap, Mtpn, Mtr, Mtres1, Mtrex, Mtrf1, Mtrf1l, Mtrr, Mtss1, Mtss2,
Mttp, Mturn, Mtus1, Mtx1, Mtx2, Mtx3, Muc1, Muc13, Muc20, Muc4, Mul1, Mus81, Mutyh, Mvb12a, Mvb12b, Mvd, Mvk, Mvp, Mxd1, Mxd3, Mxd4, Mxi1, Mxra8, Myadml2, Myb,
Mybbp1a, Mybl2, Myc, Mycbp, Mycbp2, Mycl, Mycn, Myd88, Mydgf, Myef2, Myg1, Myh10, Myh14, Myh9, Myl12a, Myl12b, Myl4, Myl6, Myl6b, Myl9, Mylip, Mylk, Mylk3, Mymk, Mynn,
Myo10, Myo15b, Myo18a, Myo19, Myo1b, Myo1c, Myo1d, Myo1f, Myo1g, Myo5a, Myo6, Myo9a, Myo9b, Myod1, Myom3, Mypop, Mysm1, Myt1, Myzap, Mzb1, Mzf1, Mzt1, Mzt2, N4bp1, N4bp2,
N4bp2l2, N4bp3, Naa10, Naa12, Naa15, Naa16, Naa20, Naa25, Naa30, Naa35, Naa38, Naa50, Naa60, Naaa, Nab1, Nab2, Nabp1, Nabp2, Nacc1, Nacc2, Nadk, Nadk2, Nadsyn1, Nae1, Naf1,
Naga, Nagk, Naglu, Nagpa, Nags, Naip2, Nampt, Nanos1, Nanp, Nans, Nap1l1, Nap1l4, Nap1l5, Napa, Napb, Napepld, Napg, Narf, Nars1, Nars2, Nasp, Nat10, Nat8f1, Nat8f4, Nat9,
Natd1, Nav1, Nav2, Naxd, Naxe, Nbas, Nbdy, Nbea, Nbeal1, Nbeal2, Nbn, Nbr1, Ncald, Ncapd2, Ncapg, Ncapg2, Ncaph, Ncaph2, Ncbp1, Ncbp2, Ncbp2as2, Ncbp3, Ncdn, Nceh1, Ncf1,
Ncf2, Ncf4, Nck1, Nck2, Nckap1, Nckap1l, Nckap5, Nckap5l, Nckipsd, Ncln, Ncmap, Ncoa1, Ncoa2, Ncoa4, Ncoa5, Ncoa6, Ncoa7, Ncor2, Ncs1, Ncstn, Ndc1, Ndc80, Nde1, Ndel1, Ndfip1,
Ndfip2, Ndnf, Ndor1, Ndrg1, Ndrg3, Ndrg4, Ndst3, Ndufa1, Ndufa10, Ndufa11, Ndufa12, Ndufa13, Ndufa2, Ndufa3, Ndufa5, Ndufa6, Ndufa7, Ndufa8, Ndufa9, Ndufab1, Ndufaf1, Ndufaf2, Ndufaf3, Ndufaf4, Ndufaf5,
Ndufaf6, Ndufaf7, Ndufaf8, Ndufb10, Ndufb11, Ndufb2, Ndufb3, Ndufb4, Ndufb5, Ndufb6, Ndufb7, Ndufb8, Ndufb9, Ndufc1, Ndufc2, Ndufs1, Ndufs2, Ndufs3, Ndufs4, Ndufs5, Ndufs6, Ndufs7, Ndufs8, Ndufv1, Ndufv2,
Ndufv3, Nebl, Necab3, Necap1, Necap2, Nectin4, Nedd1, Nedd4, Nedd4l, Nedd8, Nedd9, Nefl, Neil1, Neil2, Neil3, Nek1, Nek11, Nek2, Nek3, Nek4, Nek6, Nek7, Nek8, Nek9, Nelfa,
Nelfb, Nelfcd, Nelfe, Nemf, Nemp1, Nemp2, Nenf, Net1, Neu1, Neu2, Neu3, Neurl1a, Neurl1b, Neurl2, Neurl3, Neurl4, Neurod1, Nexn, Nf1, Nf2, Nfam1, Nfat5, Nfatc2, Nfatc2ip, Nfatc3,
Nfe2l1, Nfe2l2, Nfe2l3, Nfia, Nfib, Nfil3, Nfix, Nfkb1, Nfkb2, Nfkbia, Nfkbib, Nfkbid, Nfkbie, Nfkbil1, Nfkbiz, Nfrkb, Nfs1, Nfu1, Nfx1, Nfxl1, Nfya, Nfyb, Nfyc, Ngb, Ngdn,
Ngef, Ngly1, Ngrn, Nhej1, Nherf1, Nherf2, Nhlrc2, Nhlrc3, Nhp2, Nhs, Niban1, Niban2, Niban3, Nicn1, Nicol1, Nid2, Nif3l1, Nifk, Nin, Ninj1, Ninl, Nip7, Nipa2, Nipal2, Nipal3,
Nipbl, Nipsnap1, Nipsnap2, Nipsnap3b, Nisch, Nit1, Nit2, Nkain1, Nkap, Nkapd1, Nkapl, Nkd1, Nkiras1, Nkiras2, Nkpd1, Nkrf, Nktr, Nle1, Nlgn1, Nlgn2, Nlk, Nln, Nlrc3, Nlrp10, Nlrp1a,
Nlrp1b, Nlrx1, Nmbr, Nmd3, Nme1, Nme2, Nme4, Nme6, Nme7, Nmnat1, Nmnat3, Nmral1, Nmrk1, Nmt1, Nmt2, Nmu, Nnat, Nnt, Noa1, Noazfp, Nob1, Noc2l, Noc3l, Noc4l, Noct,
Nod1, Nod2, Nol10, Nol11, Nol12, Nol3, Nol4, Nol4l, Nol6, Nol7, Nol8, Nol9, Nolc1, Nom1, Nomo1, Nono, Nop10, Nop14, Nop16, Nop2, Nop53, Nop56, Nop58, Nop9, Nopchap1,
Nos1, Nos1ap, Nosip, Notch1, Notch4, Notum, Nova1, Noxo1, Npas2, Npat, Npc1, Npc2, Npcd, Npdc1, Npepl1, Npepps, Nphp1, Nphp3, Nphp4, Nphs1, Nphs2, Npl, Nploc4, Npm1, Npm2,
Npm3, Nppc, Npr1, Npr2, Nprl2, Nprl3, Nptn, Nptx1, Nptxr, Nqo2, Nr0b2, Nr1d1, Nr1d2, Nr1h2, Nr1h3, Nr2c1, Nr2c2, Nr2c2ap, Nr2e1, Nr2f1, Nr2f6, Nr4a1, Nr4a2, Nr4a3, Nr6a1,
Nrap, Nrarp, Nras, Nrbf2, Nrbp1, Nrbp2, Nrcam, Nrdc, Nrde2, Nrep, Nrf1, Nrg1, Nrg2, Nrg3, Nrg4, Nrip1, Nrip2, Nrm, Nrn1l, Nrp2, Nrros, Nrtn, Nrxn1, Nrxn2, Nrxn3,
Nsa2, Nsd2, Nsd3, Nsdhl, Nsf, Nsfl1c, Nsg2, Nsl1, Nsmaf, Nsmce1, Nsmce2, Nsmce3, Nsmce4a, Nsmf, Nsrp1, Nsun2, Nsun3, Nsun4, Nsun5, Nsun6, Nt5c, Nt5c2, Nt5c3, Nt5c3b, Nt5dc1,
Nt5dc3, Nt5e, Nt5el, Nt5m, Ntan1, Ntaq1, Ntf5, Nthl1, Ntm, Ntmt1, Ntn3, Ntn5, Ntng1, Ntng2, Ntpcr, Ntrk2, Ntsr1, Nuak1, Nuak2, Nub1, Nubp1, Nubp2, Nubpl, Nucb1, Nucb2,
Nucks1, Nucleolin, Nudc, Nudcd1, Nudcd2, Nudt1, Nudt12, Nudt13, Nudt14, Nudt16, Nudt17, Nudt18, Nudt19, Nudt2, Nudt21, Nudt22, Nudt3, Nudt4, Nudt5, Nudt6, Nudt7, Nudt8, Nudt9, Nuf2, Nufip1,
Nufip2, Numb, Numbl, Nup107, Nup133, Nup153, Nup155, Nup188, Nup205, Nup210, Nup214, Nup35, Nup37, Nup42, Nup43, Nup50, Nup54, Nup58, Nup62cl, Nup85, Nup88, Nup93, Nupr2, Nus1, Nusap1,
Nutf2, Nvl, Nwd1, Nwd2, Nxf1, Nxn, Nxpe3, Nxph3, Nxt1, Nxt2, Nyap1, Nynrin, Oard1, Oas1b, Oas1c, Oas1d, Oasl1, Oat, Oaz1, Oaz2, Obi1, Obsl1, Ocel1, Ociad1, Ociad2,
Ocrl, Odad1, Odad3, Odad4, Odc1, Odf2, Odf2l, Odr4, Ofd1, Oga, Ogdh, Ogdhl, Ogfod1, Ogfod2, Ogfod3, Ogfr, Ogfrl1, Ogg1, Ogn, Ogt, Oip5, Oit3, Ola1, Olfm3, Olfml2b,
Olfml3, Oma1, Onecut3, Opa1, Opa3, Opcml, Oplah, Oprd1, Oprm1, Optc, Optn, Or10aa1, Or52n4, Orai1, Orai2, Orai3, Orc1, Orc2, Orc3, Orc4, Orc5, Orc6, Ormdl1, Ormdl2, Os9,
Osbp, Osbp2, Osbpl10, Osbpl11, Osbpl1a, Osbpl2, Osbpl5, Osbpl6, Osbpl7, Osbpl8, Osbpl9, Oscp1, Oser1, Osgep, Osgepl1, Osgin1, Osgin2, Osr2, Ost4, Ostc, Ostf1, Ostm1, Otoa, Otop1, Otop2,
Otop3, Otos, Otp, Otub1, Otub2, Otud1, Otud3, Otud4, Otud5, Otud6b, Otud7b, Otulin, Otulinl, Otx1, Ovca2, Ovol2, Oxa1l, Oxct1, Oxct2b, Oxld1, Oxnad1, Oxr1, Oxsm, Oxsr1, P2rx1,
P2rx4, P2rx5, P2rx7, P2ry1, P2ry2, P3h1, P3h4, P3r3urf, P4ha1, P4ha2, P4ha3, P4hb, P4htm, Pa2g4, Pabir1, Pabir2, Pabpc1, Pabpc1l, Pabpc4, Pabpn1, Pabpn1l, Pacc1, Pacrg, Pacrgl, Pacs1,
Pacs2, Pacsin1, Pacsin2, Pacsin3, Padi2, Padi3, Padi4, Paf1, Pafah1b1, Pafah1b2, Pafah1b3, Pafah2, Pag1, Pagr1a, Pagr1b, Paics, Paip1, Paip2, Paip2b, Pak1ip1, Pak2, Pak3, Pak4, Pak6, Pakap,
Palb2, Pald1, Palld, Palm, Pals1, Pals2, Pam, Pam16, Pan2, Pan3, Pank1, Pank2, Pank3, Pank4, Panx1, Panx2, Paox, Papln, Papola, Papolg, Papss1, Paqr3, Paqr6, Paqr7, Paqr8,
Pard3, Pard3b, Pard6a, Pard6b, Parg, Park7, Parl, Parm1, Parn, Parp10, Parp11, Parp12, Parp14, Parp2, Parp3, Parp4, Parp6, Parp8, Parp9, Parpbp, Pars2, Parva, Parvb, Parvg, Pask,
Pate2, Patj, Patl1, Patz1, Pax1, Pax2, Pax3, Pax5, Pax6, Pax8, Paxbp1, Paxip1, Paxx, Pbdc1, Pbk, Pbld1, Pbld2, Pbp2, Pbrm1, Pbx1, Pbx2, Pbx3, Pbx4, Pbxip1, Pcbd2,
Pcbp1, Pcbp2, Pcbp3, Pcbp4, Pcca, Pccb, Pcdh1, Pcdh19, Pcdh7, Pcdhac2, Pcdhgc3, Pced1a, Pcf11, Pcgf1, Pcgf2, Pcgf3, Pcgf5, Pcgf6, Pcid2, Pcif1, Pclaf, Pclo, Pcm1, Pcmt1, Pcmtd1,
Pcmtd2, Pcna, Pcnp, Pcnt, Pcnx1, Pcnx2, Pcnx3, Pcnx4, Pcolce, Pcp4l1, Pcsk1n, Pcsk4, Pcsk7, Pctp, Pcx, Pcyox1, Pcyox1l, Pcyt1a, Pcyt2, Pdap1, Pdcd1, Pdcd10, Pdcd11, Pdcd2, Pdcd2l,
Pdcd4, Pdcd5, Pdcd6, Pdcd6ip, Pdcd7, Pdcl, Pdcl3, Pde10a, Pde12, Pde1b, Pde1c, Pde3b, Pde4a, Pde4c, Pde4d, Pde4dip, Pde5a, Pde6d, Pde7a, Pde7b, Pde8a, Pde8b, Pde9a, Pdf, Pdgfa,
Pdgfb, Pdgfc, Pdgfra, Pdgfrb, Pdha1, Pdhb, Pdhx, Pdia2, Pdia3, Pdia4, Pdia5, Pdia6, Pdik1l, Pdk1, Pdk2, Pdk3, Pdk4, Pdlim2, Pdlim4, Pdlim5, Pdlim7, Pdp1, Pdp2, Pdpk1, Pdpr,
Pdrg1, Pds5a, Pds5b, Pdss1, Pdss2, Pdxdc1, Pdxk, Pdxp, Pdzd11, Pdzd4, Pdzd7, Pdzk1ip1, Pdzrn3, Pdzrn4, Pea15a, Peak1, Pear1, Pebp1, Pecam1, Pecr, Peds1, Pef1, Peg10, Peli1, Pelo,
Pelp1, Pemt, Penk, Pepd, Per1, Per2, Per3, Perp, Pes1, Pet100, Pet117, Pex1, Pex10, Pex11a, Pex11b, Pex11g, Pex12, Pex13, Pex14, Pex16, Pex19, Pex26, Pex3, Pex5, Pex6,
Pex7, Pf4, Pfas, Pfdn1, Pfdn2, Pfdn4, Pfdn5, Pfdn6, Pfkfb1, Pfkfb2, Pfkfb3, Pfkfb4, Pfkl, Pfkp, Pfn1, Pfn2, Pfn4, Pgam1, Pgam5, Pgap1, Pgap2, Pgap3, Pgap4, Pgap6, Pgbd1,
Pgbd5, Pgd, Pgghg, Pggt1b, Pgk1, Pgls, Pglyrp1, Pglyrp2, Pgm1, Pgm2, Pgm2l1, Pgm3, Pgm5, Pgp, Pgpep1, Pgpep1l, Pgrmc1, Pgrmc2, Pgs1, Phactr2, Phactr3, Phactr4, Phax, Phb2, Phc2,
Pheta1, Pheta2, Phf1, Phf10, Phf12, Phf13, Phf14, Phf19, Phf2, Phf20, Phf20l1, Phf21a, Phf21b, Phf23, Phf24, Phf3, Phf5a, Phf6, Phf7, Phf8, Phgdh, Phip, Phka2, Phkb, Phkg1,
Phkg2, Phlda1, Phlda3, Phldb1, Phldb3, Phlpp1, Phlpp2, Phospho1, Phospho2, Phpt1, Phrf1, Phtf1, Phtf2, Phyh, Phyhipl, Phykpl, Pi4k2b, Pi4ka, Pi4kb, Pianp, Pias1, Pias2, Pias3, Pias4, Pibf1,
Picalm, Pick1, Pidd1, Pierce2, Piezo1, Pif1, Piga, Pigb, Pigc, Pigf, Pigg, Pigh, Pigk, Pigl, Pigm, Pign, Pigo, Pigp, Pigq, Pigs, Pigt, Pigu, Pigv, Pigw, Pigx,
Pigyl, Pigz, Pih1d1, Pih1d2, Pik3ap1, Pik3c2a, Pik3c2b, Pik3c2g, Pik3c3, Pik3ca, Pik3cb, Pik3cd, Pik3cg, Pik3ip1, Pik3r1, Pik3r2, Pik3r3, Pik3r4, Pik3r5, Pikfyve, Pilra, Pilrb1, Pilrb2, Pim2, Pim3,
Pimreg, Pin1, Pin4, Pink1, Pinx1, Pip4k2a, Pip4k2b, Pip4k2c, Pip4p1, Pip5k1a, Pip5k1b, Pip5k1c, Pip5kl1, Pisd, Pithd1, Pitpna, Pitpnb, Pitpnc1, Pitpnm1, Pitpnm2, Pitpnm3, Pitrm1, Pitx1, Pitx2, Pitx3,
Piwil1, Pja1, Pja2, Pjvk, Pkd1, Pkd1l2, Pkd2, Pkd2l2, Pkdcc, Pkib, Pkig, Pkm, Pkn1, Pkn2, Pkn3, Pknox1, Pkp1, Pkp3, Pkp4, Pla2g10, Pla2g12a, Pla2g12b, Pla2g15, Pla2g2c, Pla2g4b,
Pla2g4e, Pla2g5, Pla2g6, Plaa, Plaat1, Plaat5, Plag1, Plagl1, Plagl2, Plau, Plaur, Plbd1, Plbd2, Plcb1, Plcb2, Plcb3, Plcb4, Plcd3, Plcg1, Plcg2, Plch2, Plcl1, Plcl2, Pld1, Pld2,
Pld3, Pld5, Plec, Plek, Plek2, Plekha1, Plekha2, Plekha3, Plekha4, Plekha5, Plekha6, Plekha7, Plekha8, Plekhb2, Plekhd1, Plekhf1, Plekhf2, Plekhg2, Plekhg3, Plekhg4, Plekhg5, Plekhh1, Plekhh3, Plekhj1, Plekhm1,
Plekhm2, Plekhm3, Plekho1, Plekho2, Plgrkt, Plin2, Plin3, Plin4, Plk1, Plk2, Plk3, Plk4, Plk5, Plod1, Plod2, Plod3, Plp2, Plpbp, Plpp2, Plpp5, Plpp6, Plpp7, Plppr2, Plppr3, Plppr4,
Plppr5, Plrg1, Plscr1, Plscr2, Plscr3, Pltp, Plvap, Plxdc1, Plxna1, Plxna3, Plxnb1, Plxnb2, Plxnc1, Plxnd1, Pm20d2, Pmaip1, Pmepa1, Pmf1, Pml, Pmm1, Pmm2, Pmp22, Pmpca, Pmpcb, Pms1,
Pms2, Pmvk, Pnisr, Pnkd, Pnkp, Pnldc1, Pnma1, Pnma2, Pnma8b, Pnmt, Pnn, Pno1, Pnp, Pnpla2, Pnpla6, Pnpla7, Pnpla8, Pnpo, Pnpt1, Pnrc1, Pnrc2, Poc1a, Poc1b, Poc5, Podn,
Podnl1, Podxl2, Pofut1, Pofut2, Pofut4, Pogk, Poglut1, Poglut2, Pogz, Pola1, Pola2, Polb, Pold1, Pold2, Pold3, Pold4, Poldip2, Poldip3, Pole, Pole2, Pole3, Pole4, Polg, Polg2, Polh,
Poli, Polk, Poll, Polm, Poln, Polq, Polr1a, Polr1b, Polr1c, Polr1d, Polr1e, Polr1f, Polr1g, Polr1h, Polr1has, Polr2a, Polr2b, Polr2c, Polr2d, Polr2e, Polr2f, Polr2g, Polr2h, Polr2i, Polr2j,
Polr2k, Polr2l, Polr2m, Polr3a, Polr3b, Polr3c, Polr3d, Polr3e, Polr3f, Polr3g, Polr3gl, Polr3h, Polr3k, Polrmt, Pom121, Pom121l2, Pomgnt1, Pomgnt2, Pomk, Pomp, Pomt1, Pomt2, Pon2, Pon3, Pop1,
Pop4, Pop5, Pop7, Popdc1, Popdc2, Por, Porcn, Pot1a, Pot1b, Pou2af3, Pou2f1, Pou2f2, Pou3f1, Pou4f1, Pou5f1, Pou6f1, Ppa1, Ppa2, Ppan, Ppara, Ppard, Ppargc1a, Ppargc1b, Ppat, Ppcdc,
Ppcs, Ppdpf, Ppef2, Ppfia1, Ppfia3, Ppfia4, Ppfibp1, Pphln1, Ppia, Ppib, Ppic, Ppid, Ppie, Ppif, Ppig, Ppih, Ppil1, Ppil2, Ppil3, Ppil4, Ppil6, Ppip5k1, Ppl, Ppm1a, Ppm1b,
Ppm1d, Ppm1e, Ppm1f, Ppm1g, Ppm1h, Ppm1j, Ppm1k, Ppm1m, Ppme1, Ppp1ca, Ppp1cb, Ppp1cc, Ppp1r10, Ppp1r11, Ppp1r12a, Ppp1r12b, Ppp1r12c, Ppp1r13b, Ppp1r13l, Ppp1r14b, Ppp1r14bl, Ppp1r15a, Ppp1r15b, Ppp1r16a, Ppp1r16b,
Ppp1r18, Ppp1r2, Ppp1r21, Ppp1r26, Ppp1r35, Ppp1r37, Ppp1r3b, Ppp1r3c, Ppp1r3d, Ppp1r3e, Ppp1r3f, Ppp1r7, Ppp1r8, Ppp1r9a, Ppp1r9b, Ppp2ca, Ppp2cb, Ppp2r1a, Ppp2r1b, Ppp2r2a, Ppp2r2d, Ppp2r3a, Ppp2r3d, Ppp2r5a, Ppp2r5b,
Ppp2r5d, Ppp2r5e, Ppp3ca, Ppp3cb, Ppp3cc, Ppp3r1, Ppp3r2, Ppp4c, Ppp4r1, Ppp4r2, Ppp4r3a, Ppp4r3b, Ppp4r4, Ppp5c, Ppp6r1, Ppp6r3, Pprc1, Ppt1, Ppt2, Pptc7, Ppwd1, Pqbp1, Pradc1, Prag1, Pramel12,
Prc1, Prcc, Prcd, Prcp, Prdm1, Prdm10, Prdm11, Prdm15, Prdm16, Prdm2, Prdm4, Prdm5, Prdm6, Prdm9, Prdx1, Prdx2, Prdx3, Prdx4, Prdx5, Prdx6, Preb, Prelid1, Prelid3b, Prep, Prepl,
Prex1, Prex2, Prf1, Prickle1, Prickle2, Prickle4, Prim1, Prim2, Prima1, Primpol, Prkaa1, Prkab1, Prkab2, Prkaca, Prkacb, Prkag1, Prkag2, Prkag3, Prkar1a, Prkar1b, Prkar2a, Prkar2b, Prkca, Prkcb, Prkcd,
Prkce, Prkch, Prkci, Prkcq, Prkcsh, Prkcz, Prkd2, Prkdc, Prkg1, Prkg2, Prkn, Prkra, Prkrip1, Prkx, Prl6a1, Prm2, Prmt2, Prmt3, Prmt5, Prmt6, Prmt7, Prmt9, Prn, Prnp, Procr,
Prodh, Prodh2, Prokr1, Prokr2, Prom2, Prorp, Prorsd1, Pros1, Proser1, Proser2, Proser3, Prox1, Prpf18, Prpf19, Prpf3, Prpf31, Prpf38a, Prpf38b, Prpf39, Prpf4, Prpf40a, Prpf40b, Prpf4b, Prpf6, Prpf8,
Prph, Prps1, Prps1l3, Prps2, Prpsap1, Prpsap2, Prr11, Prr12, Prr13, Prr14, Prr14l, Prr18, Prr29, Prr3, Prr5, Prrc1, Prrc2a, Prrc2b, Prrc2c, Prrg1, Prrg2, Prrg4, Prrt1b, Prrt2, Prrt4,
Prss16, Prss21, Prss23, Prss27, Prss36, Prss38, Prss39, Prss40, Prss41, Prss44, Prss45, Prss54, Prss56, Prss57, Prtn3, Prune1, Prune2, Prx, Prxl2c, Psap, Psat1, Psd3, Psd4, Psen1, Psen2,
Psenen, Psip1, Pskh1, Psma1, Psma2, Psma3, Psma4, Psma5, Psma6, Psma7, Psmb1, Psmb11, Psmb2, Psmb3, Psmb4, Psmb5, Psmb6, Psmb7, Psmb9, Psmc1, Psmc2, Psmc3, Psmc3ip, Psmc4, Psmc5,
Psmc6, Psmd1, Psmd10, Psmd11, Psmd12, Psmd13, Psmd14, Psmd2, Psmd3, Psmd4, Psmd5, Psmd6, Psmd7, Psmd8, Psmd9, Psme1, Psme2, Psme3, Psme3ip1, Psme4, Psmf1, Psmg1, Psmg2, Psmg3, Psmg4,
Pspc1, Psph, Pstk, Pstpip1, Pstpip2, Ptafr, Ptbp1, Ptbp2, Ptbp3, Ptcd1, Ptcd2, Ptcd3, Ptch1, Ptch2, Ptchd3, Ptcra, Ptdss1, Ptdss2, Pten, Pter, Ptf1a, Ptger3, Ptger4, Ptges, Ptges2,
Ptges3, Ptges3l, Ptgir, Ptgis, Ptgr2, Ptgr3, Ptgs1, Ptgs2, Pth1r, Ptk2, Ptk2b, Ptk7, Ptma, Ptms, Ptov1, Ptp4a1, Ptp4a2, Ptp4a3, Ptpa, Ptpdc1, Ptpn1, Ptpn11, Ptpn12, Ptpn18, Ptpn2,
Ptpn20, Ptpn21, Ptpn22, Ptpn23, Ptpn4, Ptpn5, Ptpn6, Ptpn7, Ptpn9, Ptpra, Ptprcap, Ptpre, Ptprf, Ptprj, Ptprk, Ptprm, Ptprs, Ptpru, Ptrh1, Ptrh2, Ptrhd1, Pts, Pttg1ip, Puf60, Pum1,
Pum2, Pum3, Pura, Purb, Purg, Pus1, Pus10, Pus3, Pus7, Pus7l, Pvalb, Pvr, Pwp1, Pwp2, Pwwp2a, Pwwp2b, Pwwp3a, Pxdc1, Pxk, Pxmp2, Pxmp4, Pxn, Pxylp1, Pycr1, Pycr2,
Pygb, Pygl, Pygo1, Pygo2, Pym1, Pyroxd1, Pyurf, Qars1, Qdpr, Qki, Qng1, Qpctl, Qrich1, Qrsl1, Qser1, Qsox1, Qtgal, Qtman, Qtrt1, Qtrt2, R3hcc1, R3hcc1l, R3hdm1, R3hdm2, R3hdm4,
Rab10, Rab11a, Rab11b, Rab11fip1, Rab11fip2, Rab11fip3, Rab11fip4, Rab12, Rab13, Rab14, Rab15, Rab18, Rab1a, Rab1b, Rab20, Rab21, Rab22a, Rab23, Rab24, Rab26, Rab27a, Rab28, Rab29, Rab2a, Rab2b,
Rab30, Rab32, Rab33b, Rab35, Rab36, Rab37, Rab38, Rab3a, Rab3d, Rab3gap1, Rab3gap2, Rab3il1, Rab3ip, Rab40b, Rab40c, Rab43, Rab44, Rab4a, Rab4b, Rab5a, Rab5b, Rab5c, Rab5if, Rab6a, Rab7,
Rab8a, Rab9, Rabac1, Rabep1, Rabep2, Rabepk, Rabgap1, Rabgap1l, Rabgef1, Rabggta, Rabggtb, Rabif, Rabl2, Rabl3, Rabl6, Rac1, Rac2, Racgap1, Rack1, Rad1, Rad17, Rad18, Rad21, Rad23a, Rad23b,
Rad50, Rad51, Rad51ap1, Rad51c, Rad51d, Rad52, Rad54b, Rad54l, Rad54l2, Rad9a, Rad9b, Radil, Rae1, Raf1, Rai1, Rai14, Rai2, Rala, Ralb, Ralgapa1, Ralgapa2, Ralgapb, Ralgds, Ralgps1, Ralgps2,
Raly, Ramac, Ramacl, Ramp1, Ramp2, Ran, Ranbp1, Ranbp2, Ranbp3, Ranbp6, Ranbp9, Rangap1, Rap1a, Rap1b, Rap1gap, Rap1gds1, Rap2a, Rap2c, Rapgef1, Rapgef2, Rapgef3, Rapgef4, Rapgef6, Rapgefl1, Raph1,
Rapsn, Rara, Rarb, Rarg, Rars1, Rars2, Rasa1, Rasa2, Rasa3, Rasa4, Rasal1, Rasal2, Rasal3, Rasd1, Rasd2, Rasef, Rasgef1b, Rasgef1c, Rasgrf1, Rasgrf2, Rasgrp1, Rasgrp2, Rasgrp3, Rasgrp4, Rasl10a,
Rasl10b, Rasl11a, Rasl11b, Rasl12, Rasl2-9, Rassf1, Rassf2, Rassf3, Rassf5, Rassf6, Rassf7, Rassf8, Raver1, Raver2, Rb1, Rb1cc1, Rbak, Rbbp4, Rbbp5, Rbbp6, Rbbp7, Rbbp8, Rbbp9, Rbck1, Rbfa,
Rbfox2, Rbfox3, Rbis, Rbks, Rbl1, Rbl2, Rbm10, Rbm11, Rbm12, Rbm12b1, Rbm12b2, Rbm14, Rbm15, Rbm17, Rbm18, Rbm19, Rbm20, Rbm22, Rbm24, Rbm25, Rbm26, Rbm27, Rbm3, Rbm33, Rbm34,
Rbm38, Rbm39, Rbm4, Rbm42, Rbm43, Rbm45, Rbm47, Rbm48, Rbm4b, Rbm5, Rbm6, Rbm7, Rbm8a, Rbms1, Rbmx, Rbmx2, Rbmxl1, Rbp4, Rbp7, Rbpj, Rbpms, Rbsn, Rbx1, Rc3h1, Rc3h2,
Rcan1, Rcan2, Rcan3, Rcbtb1, Rcbtb2, Rcc1, Rcc1l, Rcc2, Rccd1, Rce1, Rchy1, Rcl1, Rcn1, Rcn2, Rcor1, Rcor2, Rcor3, Rcsd1, Rd3, Rdh10, Rdh13, Rdh14, Rdh5, Rdm1, Rec114,
Rec8, Reck, Recql, Recql4, Recql5, Reep2, Reep3, Reep4, Reep6, Rela, Relch, Rell1, Rell2, Relt, Repin1, Reps1, Rer1, Rere, Rerg, Resf1, Rest, Retreg1, Retreg2, Retreg3, Retsat,
Rev1, Rev3l, Rex1bd, Rexo1, Rexo2, Rexo4, Rexo5, Rfc1, Rfc2, Rfc3, Rfc4, Rfc5, Rfesd, Rffl, Rfk, Rflnb, Rfng, Rft1, Rftn1, Rftn2, Rfwd3, Rfx1, Rfx2, Rfx3, Rfx5,
Rfx7, Rfxank, Rfxap, Rgcc, Rgl1, Rgl2, Rgp1, Rgs1, Rgs10, Rgs11, Rgs12, Rgs14, Rgs16, Rgs18, Rgs19, Rgs2, Rgs3, Rgs7, Rgs9, Rgs9bp, Rhbdd1, Rhbdd2, Rhbdd3, Rhbdf2, Rhbg,
Rheb, Rhebl1, Rhno1, Rhoa, Rhob, Rhobtb1, Rhobtb2, Rhobtb3, Rhoc, Rhof, Rhog, Rhoh, Rhoj, Rhoq, Rhot1, Rhot2, Rhou, Rhov, Rhpn1, Rhpn2, Ribc1, Ribc2, Ric1, Ric8a, Ric8b,
Rictor, Rida, Rif1, Rilp, Rilpl1, Rilpl2, Rimbp2, Rimkla, Rims1, Rin1, Rin3, Ring1, Rinl, Rint1, Riok2, Riok3, Riox1, Riox2, Ripk1, Ripk2, Ripk4, Ripor1, Ripply2, Ripply3, Rit1,
Rita1, Rlf, Rlim, Rmc1, Rmdn1, Rmdn2, Rmdn3, Rmi1, Rmi2, Rmnd1, Rmnd5a, Rmnd5b, Rnase4, Rnaseh1, Rnaseh2a, Rnaseh2b, Rnaseh2c, Rnasek, Rnaset2a, Rnaset2b, Rnd1, Rnd2, Rnf10, Rnf103, Rnf11,
Rnf111, Rnf113a1, Rnf113a2, Rnf114, Rnf115, Rnf121, Rnf122, Rnf123, Rnf126, Rnf128, Rnf13, Rnf130, Rnf135, Rnf138, Rnf139, Rnf14, Rnf141, Rnf144a, Rnf144b, Rnf145, Rnf146, Rnf149, Rnf150, Rnf157, Rnf166,
Rnf167, Rnf168, Rnf169, Rnf17, Rnf170, Rnf181, Rnf182, Rnf185, Rnf187, Rnf19a, Rnf19b, Rnf2, Rnf20, Rnf212, Rnf213, Rnf214, Rnf215, Rnf216, Rnf217, Rnf220, Rnf222, Rnf227, Rnf24, Rnf25, Rnf26,
Rnf26rt, Rnf31, Rnf32, Rnf34, Rnf38, Rnf39, Rnf4, Rnf40, Rnf41, Rnf43, Rnf44, Rnf5, Rnf6, Rnf7, Rnf8, Rnft1, Rnft2, Rngtt, Rnh1, Rnls, Rnmt, Rnpc3, Rnpep, Rnpepl1, Rnps1,
Ro60, Robo2, Robo3, Rock1, Rock2, Rogdi, Rom1, Romo1, Ror1, Rorc, Rp2, Rp9, Rpa1, Rpa3, Rpain, Rpap1, Rpap2, Rpap3, Rpe, Rpf1, Rpf2, Rpgr, Rpgrip1l, Rpia, Rpl10,
Rpl10a, Rpl11, Rpl12, Rpl13, Rpl13a, Rpl14, Rpl15, Rpl17, Rpl18, Rpl18a, Rpl19, Rpl21, Rpl22, Rpl22l1, Rpl23, Rpl23a, Rpl24, Rpl26, Rpl27, Rpl27a, Rpl28, Rpl29, Rpl3, Rpl30, Rpl31,
Rpl32, Rpl34, Rpl35, Rpl35a, Rpl36, Rpl36a, Rpl37, Rpl37a, Rpl38, Rpl39, Rpl4, Rpl41, Rpl5, Rpl6, Rpl7, Rpl7a, Rpl7l1, Rpl8, Rpl9, Rplp0, Rplp1, Rplp2, Rpn1, Rpn2, Rpp14,
Rpp21, Rpp25l, Rpp30, Rpp38, Rpp40, Rprd1a, Rprd1b, Rprd2, Rps10, Rps11, Rps12, Rps13, Rps14, Rps15, Rps15a, Rps16, Rps17, Rps18, Rps19, Rps19bp1, Rps2, Rps20, Rps21, Rps23, Rps23rg1,
Rps24, Rps25, Rps26, Rps27, Rps27a, Rps27l, Rps28, Rps29, Rps3, Rps3a1, Rps4x, Rps5, Rps6, Rps6ka1, Rps6ka2, Rps6ka3, Rps6ka4, Rps6ka5, Rps6kb1, Rps6kb2, Rps6kc1, Rps6kl1, Rps7, Rps8, Rps9,
Rpsa, Rptor, Rpusd1, Rpusd2, Rpusd3, Rpusd4, Rrad, Rraga, Rragb, Rragc, Rragd, Rras, Rras2, Rrbp1, Rreb1, Rrm1, Rrm2, Rrm2b, Rrn3, Rrp12, Rrp15, Rrp1b, Rrp36, Rrp7a, Rrp8,
Rrp9, Rrs1, Rsad1, Rsad2, Rsbn1, Rsbn1l, Rsf1, Rsl1, Rsl1d1, Rsl24d1, Rsph10b, Rsph3a, Rsph3b, Rspo1, Rspry1, Rsrc1, Rsrc2, Rsrp1, Rsu1, Rtca, Rtcb, Rtel1, Rtf1, Rtf2, Rtkn2,
Rtl3, Rtl5, Rtn2, Rtn3, Rtn4, Rtn4ip1, Rtn4r, Rtn4rl2, Rtp4, Rtraf, Rubcn, Rufy1, Rufy2, Rufy3, Rufy4, Rundc1, Rundc3a, Runx2, Runx3, Rusc1, Rusc2, Rusf1, Ruvbl1, Ruvbl2, Rwdd1,
Rwdd2a, Rwdd2b, Rwdd3, Rwdd4a, Rxra, Rxrb, Rxylt1, Rybp, Ryk, S100a1, S100a10, S100a11, S100a13, S100a16, S100a3, S100a6, S100pbp, S1pr1, S1pr2, Saal1, Sack1d, Sack1e, Sack1g, Sack1h, Sacm1l,
Sacs, Sae1, Safb, Safb2, Sag, Sall2, Sall4, Samd1, Samd10, Samd11, Samd12, Samd14, Samd15, Samd4, Samd5, Samd8, Samd9l, Samhd1, Samm50, Samsn1, Samtor, Sanbr, Sap25, Sap30, Sap30bp,
Sap30l, Sapcd2, Sar1a, Sar1b, Saraf, Sardh, Sarm1, Sarnp, Sars1, Sart1, Sart3, Sash1, Sash3, Sass6, Sat1, Satb1, Satb2, Sav1, Saxo2, Saxo6, Saysd1, Sbds, Sbf1, Sbk1, Sbno1,
Sbno2, Sbspon, Sc5d, Scaf1, Scaf11, Scaf4, Scaf8, Scai, Scamp2, Scamp3, Scamp4, Scamp5, Scap, Scara5, Scarb1, Scarb2, Sccpdh, Scd1, Scd2, Scfd1, Scfd2, Scgb2b24, Schip1, Scimp, Sclt1,
Scly, Scmh1, Scml4, Scn1b, Scn2a, Scn4a, Scn4b, Scn5a, Scn9a, Scnm1, Scnn1b, Scnn1g, Sco1, Sco2, Scp2, Scpep1, Scrib, Scrn2, Scrn3, Scrt1, Scrt2, Scube2, Scyl1, Scyl2, Scyl3,
Sdad1, Sdc1, Sdc3, Sdcbp, Sdcbp2, Sdccag8, Sde2, Sdf2, Sdf2l1, Sdf4, Sdha, Sdhaf2, Sdhaf3, Sdhaf4, Sdhb, Sdhc, Sdhd, Sdk1, Sdr39u1, Sec11a, Sec11c, Sec13, Sec14l1, Sec14l2, Sec16a,
Sec22a, Sec22b, Sec22c, Sec23a, Sec23b, Sec23ip, Sec24a, Sec24c, Sec24d, Sec31a, Sec31b, Sec61a1, Sec61a2, Sec61b, Sec61bl, Sec61g, Sec62, Sec63, Secisbp2, Seh1l, Sel1l, Sel1l3, Selenbp1, Selenof, Selenoh,
Selenoi, Selenok, Selenom, Selenon, Selenoo, Selenos, Selenot, Selenow, Sell, Selplg, Sem1, Sema3b, Sema3e, Sema3f, Sema4b, Sema4c, Sema4d, Sema4f, Sema4g, Sema5a, Sema6a, Sema6b, Sema6c, Sema6d, Sema7a,
Senp1, Senp2, Senp3, Senp5, Senp6, Senp7, Senp8, Sephs1, Sephs2, Sepsecs, Septin1, Septin10, Septin11, Septin2, Septin4, Septin5, Septin6, Septin7, Septin8, Septin9, Serac1, Serbp1, Serf1, Serf2, Sergef,
Serhl, Serinc1, Serinc3, Serinc4, Serinc5, Serp1, Serp2, Serpinb3a, Serpinb5, Serpinb6a, Serpinb8, Serpinb9, Serpind1, Serpine1, Serpine2, Serpinf1, Serpinf2, Serpini1, Sertad1, Sertad2, Sertad3, Sertad4, Sertm1, Sesn1, Sesn2,
Sesn3, Set, Setbp1, Setd1a, Setd1b, Setd2, Setd3, Setd5, Setd6, Setd7, Setdb2, Setmar, Setx, Sez6l, Sez6l2, Sf1, Sf3a1, Sf3a2, Sf3a3, Sf3b1, Sf3b2, Sf3b3, Sf3b4, Sf3b6, Sfi1,
Sfmbt1, Sfmbt2, Sfpq, Sfr1, Sfrp2, Sfrp4, Sfrp5, Sfswap, Sft2d1, Sft2d2, Sfxn1, Sfxn2, Sfxn3, Sfxn4, Sgca, Sgcb, Sgcd, Sgf29, Sgip1, Sgk1, Sgk3, Sgms1, Sgms2, Sgo1, Sgo2,
Sgpl1, Sgpp1, Sgpp2, Sgsh, Sgsm1, Sgsm2, Sgsm3, Sgta, Sgtb, Sh2b1, Sh2b2, Sh2b3, Sh2d2a, Sh2d3c, Sh2d5, Sh3bgrl, Sh3bgrl2, Sh3bgrl3, Sh3bp1, Sh3bp2, Sh3bp5, Sh3bp5l, Sh3d19, Sh3gl1, Sh3gl2
